Organism: Homo sapiens
Source: ChEA3 tissue library, fibroblast
Content: genes co-expressed with the factor in samples of this tissue

Co-expressed genes (300):
STK33P1, EIF4BP9, CTAGE7P, MYADML, RP4-673D20.6, FAM178B, THEMIS, ZPLD1, CYCSP35, CTD-2206N4.4, GRM3, RPL21P120, MS4A2, C16orf54, CH17-60O17.11, IGHVII-44-2D, LTB4R, BCORP1, SLITRK1, SUZ12P1, PIGX, RSRC1, LLNLF-187D8.1, TRIM72, CDRT4,
HNRNPA1P40, ZNF716, PGBD4, USF1, CRPPA, MIA2, DPP6, RP11-334E6.2, TNFRSF9, UBTFL11, GPLD1, RP11-451G4.2, GPR35, MTHFD2P1, LYPD4, MYOM1, ZNF414, DOC2B, POU2F3, CACNA1E, CD3G, DCUN1D3, LRRC37A, SULT1A1, SFI1,
SCUBE1, PPIL6, CDKL1, HMGN1P14, LANCL3, CFAP107, RP11-113I24.1, EMX2, ELAVL3, DAW1, RHD, FTH1P2, MARVELD3, CACNA1A, COA6, ZNF527, ZNG1E, PCDH17, MON1B, MYOG, ZNF66, ZNF333, LMO3, ZNF491, TTC39C,
SPATA4, LONRF2, CCNB3P1, BCDIN3D, DAAM1, C9orf78, KCNJ3, ACSF3, ETF1P3, TIMM50, HOOK2, NPY1R, GPATCH2, CYP2A13, KRTAP15-1, RP11-431K24.2, CASZ1, RPS3AP46, U2AF1L4, NEK5, CD226, CELF5, CCNL1, STRIP2, ZNF268,
OR8B5P, SERAC1, AC091493.1, IL6STP1, PRB1, PCDHB1, STK31, FBXO48, PXT1, ZSWIM1, FGF18, ZBTB20, CNR2, RP11-43P5.1, PPM1N, MPZL3, GPR85, ZNF652, FAM76A, ANKRD33, EFR3B, MYO1H, KCNMB1, MDGA2, ZNF578,
KIAA1210, ZDHHC15, FMR1, HIF3A, RP11-551L14.4, BTN3A2, HNRNPA1P54, RP1-34L19.1, CELF4, CNKSR2, TOX4, HAUS5, AC007041.2, UBTFL9, AC138517.6, PER2, ZNF397, FOXP2, SLC25A48, PIAS2, ADNP, GARNL3, DENND4A, NIFKP4, RAB2B,
CCR4, ARHGEF38, BROX, RP11-570P14.1, RAB12, ZNF70, STAG2, GRHL2, ZNF320, GDPGP1, RP11-680E19.1, PTGIR, PDE11A, FGF8, MIR1915HG, ZNF483, RP11-700P18.1, SPATA21, LIPH, EFCAB11, ANKRD13D, ALG14, TNFSF13B, KCNJ15, GJD2,
FAM110B, SPP2, SLCO2B1, CTD-2245F17.3, TRIM41, H2BP1, HSP90AB7P, RBM22P2, TNFRSF13C, TIAL1, VDAC1P11, LGI1, PRKN, XKR4, FBXL17, ZNF750, DCX, FAM184B, RREB1, RBFOX3, CFAP157, CSF3R, DNASE1, AC000367.1, CEP152,
SPATA17, CADM2, MRPS23, DCLRE1C, ATP8B5P, SAMD12, GPALPP1, RP11-44M6.3, SLC29A4, RP5-994D16.11, CACNA1D, STARD9, SDC3, SLC26A4, RHOXF2B, HTATSF1P1, GPR157, DSTNP1, FAR2P1, CCDC38, ANKS4B, METTL16, LDB3, ANKS1B, ERBB3,
FGF12, LRRC4C, PCDHGB6, CYP2D6, AMER3, RP11-503N18.5, RTL1, KXD1, KLHL30, DNAH10OS, ARID3A, STXBP4, CCDC158, EYA1, SH2D3A, SRGAP2B, RGS9, ZNF778, TIPE1, MOGAT3, TPI1P2, RUNDC3A, GCM1, RP11-93O17.2, ONECUT2,
CCDC180, ABCD4, DLX6, PCDH9, ZNF200, FCGR2A, B3GALT1, PAK5, IL5RA, SLITRK4, RP1-283E3.4, RAD52, ATP1B2, RP11-154D6.2, DR1, GABBR2, MIX23, ZYG11A, MS4A10, EXD3, SHOX, TRPM4, BTBD7P1, LRRC19, RABGGTB,
ZNF546, CCNDBP1, NOCT, SP110, EMP2, AURKAP1, RRN3P3, FUT2, ZNF570, CCNC, DNM1P46, HINT3, NOL4, FFAR2, NOG, DMC1, TRIM38, PAK3, CYP1A2, CICP27, SYT14, COMMD4, SLC35F1, ADH6, DNMT3A

Transcription factor: ZSCAN4 (zinc finger and SCAN domain containing 4)
